Organism: Dictyostelium discoideum
Source: Gene Ontology annotations
Aspect: molecular function
Evidence codes: IEA electronic annotation; ISS sequence or structural similarity

Genes annotated directly (1):
- xdh: enables, IEA; ISS

GO term: xanthine dehydrogenase activity
Catalysis of the reaction: xanthine + NAD+ + H2O = urate + NADH + H+.
Identifier: GO:0004854
Parent terms: is a oxidoreductase activity, acting on CH or CH2 groups, NAD or NADP as acceptor
